Compound: PD228386
Species: Homo sapiens
Database: Probes & Drugs

Targets (6):
- HTT (huntingtin): biochemical pActivity 6.6
- KMT2A (lysine methyltransferase 2A): biochemical pActivity 4.6
- LMNA (lamin A/C): biochemical pActivity 6.6
- MAPT (microtubule associated protein tau): biochemical pActivity 5.3
- MEN1 (menin 1): biochemical pActivity 4.6
- RORC (RAR related orphan receptor C): biochemical pActivity 6.0
